Organism: Homo sapiens
Source: DGIdb

Targets (9):
- CHRM4 (cholinergic receptor muscarinic 4): inhibitor; GuideToPharmacology
- CHRM1 (cholinergic receptor muscarinic 1): inhibitor; GuideToPharmacology, TEND, TdgClinicalTrial
- CYP2C9 (cytochrome P450 family 2 subfamily C member 9): DTC
- CHRM5 (cholinergic receptor muscarinic 5): inhibitor; GuideToPharmacology
- CHRM2 (cholinergic receptor muscarinic 2): inhibitor; GuideToPharmacology, TEND, TdgClinicalTrial
- CYP3A4 (cytochrome P450 family 3 subfamily A member 4): DTC
- CYP2D6 (cytochrome P450 family 2 subfamily D member 6 (gene/pseudogene)): DTC
- CYP1A2 (cytochrome P450 family 1 subfamily A member 2): DTC
- CHRM3 (cholinergic receptor muscarinic 3): inhibitor; ChEMBL, GuideToPharmacology, TTD

Compound: IPRATROPIUM CATION
